Relations of Homo sapiens ZFP14 in curated interaction databases, through Pathway Commons

ZFP14 interacts with CDK11A (IntAct/BioGRID) [PMID 23602568]; CUL3 (BioGRID) [PMID 35563538]; EPHA2 (IntAct/BioGRID) [PMID 35384245]; HK1 (IntAct/BioGRID) [PMID 29568061]; MAGOHB (IntAct/BioGRID) [PMID 32296183]; MAGT1 (IntAct/BioGRID) [PMID 30021884]; MERTK (IntAct/BioGRID) [PMID 35384245]; NEK4 (IntAct/BioGRID) [PMID 25798074].